microRNA set: peptidyl-glutamic acid carboxylation (GO:0017187)
Species: Mus musculus
Database: miEAA, GO Annotations indirect mature

microRNAs (8):
mmu-miR-546, mmu-miR-1843b-5p, mmu-miR-362-3p, mmu-miR-1199-5p, mmu-miR-298-5p, mmu-miR-329-3p, mmu-miR-764-3p, mmu-miR-709
